Organism: Homo sapiens
Source: Harmonizome dataset HMDB Metabolites of Enzymes
Set type: metabolite
Association: protein-metabolite associations by manual literature curation
Measurement: association by literature curation

Genes (34):
APOA1 APOA4 APOA5 APOB APOC3 APOE CD36 CEL CES1 CETP CPT1A CPT1B CPT2 DGAT1 DGAT2 LIPA LIPC LIPE LIPF LIPG LPL MGLL MOGAT1 MOGAT2 MOGAT3
MTTP P4HB PLB1 PNLIP PNLIPRP1 PNLIPRP2 PNPLA3 PNPLA4 SLC27A1

Gene set: TG(20:4(5Z,8Z,11Z,14Z)/18:2(9Z,12Z)/20:4(5Z,8Z,11Z,14Z))
Link: http://www.hmdb.ca/metabolites/HMDB54177
